# pseudouridine synthesis (GO:0001522)

Organism: Homo sapiens
Source: miEAA, GO Annotations indirect mature

microRNAs (9):
- hsa-miR-151a-5p
- hsa-miR-26b-5p
- hsa-miR-539-5p
- hsa-miR-505-3p
- hsa-miR-32-5p
- hsa-miR-34a-5p
- hsa-miR-205-3p
- hsa-miR-155-5p
- hsa-miR-16-5p
